microRNA set: NONHSAG048488
Species: Homo sapiens
Database: miEAA, NPInter mature

microRNAs (3):
- hsa-miR-155-3p
- hsa-miR-365a-3p
- hsa-miR-365b-3p
